# Chorea familial benign

Organism: Homo sapiens
Source: Enrichr library Rare Diseases AutoRIF Gene Lists
Set type: genes associated with a disease
Resource: https://amp.pharm.mssm.edu/geneshot/

Genes (47):
- MR1 (major histocompatibility complex, class I-related)
- TG (thyroglobulin)
- PAX8 (paired box 8)
- HTT (huntingtin)
- KCNA6 (potassium voltage-gated channel subfamily A member 6)
- ATN1 (atrophin 1)
- VPS13A (vacuolar protein sorting 13 homolog A)
- PIP (prolactin induced protein)
- HP (haptoglobin)
- PAX9 (paired box 9)
- TBP (TATA-box binding protein)
- PRRT2 (proline rich transmembrane protein 2)
- ATXN2 (ataxin 2)
- HHAT (hedgehog acyltransferase)
- GCH1 (GTP cyclohydrolase 1)
- SCN2A (sodium voltage-gated channel alpha subunit 2)
- SGCE (sarcoglycan epsilon)
- ATP1A2 (ATPase Na+/K+ transporting subunit alpha 2)
- PNKD (PNKD metallo-beta-lactamase domain containing)
- KCNA1 (potassium voltage-gated channel subfamily A member 1)
- FGG (fibrinogen gamma chain)
- TTF1 (transcription termination factor 1)
- LIPE (lipase E, hormone sensitive type)
- ADCY5 (adenylate cyclase 5)
- NKX2-5 (NK2 homeobox 5)
- KCNQ2 (potassium voltage-gated channel subfamily Q member 2)
- MBIP (MAP3K12 binding inhibitory protein 1)
- PTN (pleiotrophin)
- SLC4A3 (solute carrier family 4 member 3)
- EBP (EBP cholestenol delta-isomerase)
- SLC2A1 (solute carrier family 2 member 1)
- NAV1 (neuron navigator 1)
- GAK (cyclin G associated kinase)
- UPF1 (UPF1 RNA helicase and ATPase)
- TAFAZZIN (tafazzin, phospholipid-lysophospholipid transacylase)
- KCNQ3 (potassium voltage-gated channel subfamily Q member 3)
- SLC5A11 (solute carrier family 5 member 11)
- KCNA5 (potassium voltage-gated channel subfamily A member 5)
- JPH3 (junctophilin 3)
- SNAP25 (synaptosome associated protein 25)
- NKX2-1 (NK2 homeobox 1)
- CGA (glycoprotein hormones, alpha polypeptide)
- CACNA1A (calcium voltage-gated channel subunit alpha1 A)
- OMD (osteomodulin)
- FTL (ferritin light chain)
- SCN8A (sodium voltage-gated channel alpha subunit 8)
- PRKN (parkin RBR E3 ubiquitin protein ligase)
